# HLA-DQA1

Organism: Homo sapiens
Source: Enrichr library BioPlex 2017
Set type: proteins that physically interact with the named protein or belong to its complex
Resource: http://bioplex.hms.harvard.edu/

Genes (14):
- CUX1 (cut like homeobox 1)
- EFNB1 (ephrin B1)
- GALT (galactose-1-phosphate uridylyltransferase)
- KCNJ8 (potassium inwardly rectifying channel subfamily J member 8)
- LOC100507680
- LOC100507686
- MFSD8 (major facilitator superfamily domain containing 8)
- MYO19 (myosin XIX)
- SLC30A9 (solute carrier family 30 member 9)
- SLC38A9 (solute carrier family 38 member 9)
- SLC67A1 (solute carrier family 67 member 1)
- ST7 (suppression of tumorigenicity 7)
- TMEM214 (transmembrane protein 214)
- TMEM219 (transmembrane protein 219)
